# PMC3564263-msb201265-s8.xls-Down-regulated genes-Phosphate Metabolism

Organism: Homo sapiens
Source: Enrichr library Rummagene signatures
Set type: gene sets mined from supplementary tables of open-access papers
Resource: https://rummagene.com/

Labelled down (34):
- ACP2 (acid phosphatase 2, lysosomal)
- ACP5 (acid phosphatase 5, tartrate resistant)
- ACYP1 (acylphosphatase 1)
- BPNT1 (3'(2'), 5'-bisphosphate nucleotidase 1)
- BRAF (B-Raf proto-oncogene, serine/threonine kinase)
- CD84 (CD84 molecule)
- GIT1 (GIT ArfGAP 1)
- HDHD2 (haloacid dehalogenase like hydrolase domain containing 2)
- KLHL27 (kelch like family member 27)
- LAMTOR2 (late endosomal/lysosomal adaptor, MAPK and MTOR activator 2)
- MAP2K2 (mitogen-activated protein kinase kinase 2)
- MAP2K7 (mitogen-activated protein kinase kinase 7)
- MAP4K3 (mitogen-activated protein kinase kinase kinase kinase 3)
- MAP4K5 (mitogen-activated protein kinase kinase kinase kinase 5)
- NADK (NAD kinase)
- NDUFV3 (NADH:ubiquinone oxidoreductase subunit V3)
- NEK3 (NIMA related kinase 3)
- OXSR1 (oxidative stress responsive kinase 1)
- PIK3CA (phosphatidylinositol-4,5-bisphosphate 3-kinase catalytic subunit alpha)
- PLPP1 (phospholipid phosphatase 1)
- PON2 (paraoxonase 2)
- SLC25A10 (solute carrier family 25 member 10)
- SLC25A11 (solute carrier family 25 member 11)
- SLC25A16 (solute carrier family 25 member 16)
- SLC25A20 (solute carrier family 25 member 20)
- SLC25A3 (solute carrier family 25 member 3)
- SLC25A4 (solute carrier family 25 member 4)
- SLC25A5 (solute carrier family 25 member 5)
- SLC25A53 (solute carrier family 25 member 53)
- SLC37A3 (solute carrier family 37 member 3)
- SLK (STE20 like kinase)
- STK24 (serine/threonine kinase 24)
- STK4 (serine/threonine kinase 4)
- TAOK1 (TAO kinase 1)

Study: PMC3564263
